# RUNX1 interacts with co-factors whose precise effect on RUNX1 targets is not known

Organism: Rattus norvegicus
Source: Reactome, Enrichment Map gene sets
Note: members projected from human orthologs

Genes (34):
Ep300, Smarcd2, Pcgf5, Smarcd3, Smarcc1, Rybp, Cbx4, Cbx6, Yaf2, Cbx2, Csnk2b, Cbx8, Scml2, Csnk2a2, Phc1, Rnf2, Smarcc2, Arid1b, Phc2, Smarcd1, Actl6a, Smarcb1, Cbfb, Runx1, Smarca4,
Pbrm1, Csnk2a1, Smarca2, Bmi1, Actl6b, Arid1a, Ring1, Phc3, Smarce1

Identifier: 10186819
